GO term: galactoside 2-alpha-L-fucosyltransferase activity
Species: Caenorhabditis elegans
Database: Gene Ontology annotations
Description: Catalysis of the reaction: GDP-L-fucose + beta-D-galactosyl-R = GDP + alpha-L-fucosyl-(1,2)-beta-D-galactosyl-R.
Identifier: GO:0008107
Synonyms: alpha(1,2)-L-fucosyltransferase activity
Parent terms: is a alpha-(1,2)-fucosyltransferase activity
Aspect: molecular function
Evidence codes: IBA biological aspect of ancestor; IDA direct assay; IEA electronic annotation

Genes annotated directly (2):
- B0205.4 (L-Fucosyltransferase): enables, IEA; IBA
- fut-2 (Galactoside 2-alpha-L-fucosyltransferase): enables, IDA PMID:18252778; IEA

Genes annotated directly: enables, IEA (18):
- C06E1.7 (Putative glycosyltransferase C06E1.7)
- C14C6.3 (L-Fucosyltransferase)
- C17A2.4 (L-Fucosyltransferase)
- C18G1.8 (L-Fucosyltransferase)
- EGAP9.3 (L-Fucosyltransferase)
- F11A5.5 (L-Fucosyltransferase)
- F17B5.6 (L-Fucosyltransferase)
- F31F4.11 (L-Fucosyltransferase)
- F31F4.17 (L-Fucosyltransferase)
- F41D3.6 (L-Fucosyltransferase)
- svh-11 (Putative galactoside 2-alpha-L-fucosyltransferase svh-11)
- T26E4.3 (L-Fucosyltransferase)
- T26E4.4 (L-Fucosyltransferase)
- T26H5.8 (Glycosyl transferase family 11)
- T28A8.2 (L-Fucosyltransferase)
- T28F2.1 (L-Fucosyltransferase)
- W07G4.2 (L-Fucosyltransferase)
- Y71H2AM.14 (L-Fucosyltransferase)
